# negative regulation of actin filament polymerization

Organism: Sus scrofa
Source: Gene Ontology annotations
Aspect: biological process
Evidence codes: IBA biological aspect of ancestor; IEA electronic annotation

Any process that stops, prevents, or reduces the frequency, rate or extent of actin polymerization.

Genes annotated directly: involved in, IEA (7):
- HIP1R (huntingtin interacting protein 1 related)
- TWF2 (twinfilin actin binding protein 2)
- SLIT2 (slit guidance ligand 2)
- KANK2 (KN motif and ankyrin repeat domains 2)
- ARFGEF1 (ADP ribosylation factor guanine nucleotide exchange factor 1)
- KANK3 (KN motif and ankyrin repeat domains 3)
- TWF1 (twinfilin actin binding protein 1)

Genes annotated directly: involved in, IEA; IBA (5):
- KANK1 (KN motif and ankyrin repeat domains 1)
- KANK4 (KN motif and ankyrin repeat domains 4)
- SSH1 (slingshot protein phosphatase 1)
- SSH2 (slingshot protein phosphatase 2)
- SSH3 (slingshot protein phosphatase 3)

Further genes annotated to more specific terms (25):
- CAPG (capping actin protein, gelsolin like)
- GSN (gelsolin)
- VILL (villin like)
- FLII (FLII actin remodeling protein)
- TMOD2 (tropomodulin 2)
- LMOD1 (leiomodin 1)
- AVIL (advillin)
- ADD1 (adducin 1)
- SVIL (supervillin)
- EPS8 (EGFR pathway substrate 8, signaling adaptor)
- FRMD4B (FERM domain containing 4B)
- TMOD4 (tropomodulin 4)
- CAPZA1 (capping actin protein of muscle Z-line subunit alpha 1)
- CAPZA2 (capping actin protein of muscle Z-line subunit alpha 2)
- TMOD1 (tropomodulin 1)
- TMOD3 (tropomodulin 3)
- SPTBN1 (spectrin beta, non-erythrocytic 1)
- SPTBN2 (spectrin beta, non-erythrocytic 2)
- CAPZB (capping actin protein of muscle Z-line subunit beta)
- LMOD2 (leiomodin 2)
- SCIN (scinderin)
- VIL1 (villin 1)
- SPTB (spectrin beta, erythrocytic)
- ADD2 (adducin 2)
- CAPZA3 (capping actin protein of muscle Z-line subunit alpha 3)

Identifier: GO:0030837
Synonyms: down regulation of actin filament polymerization; down-regulation of actin filament polymerization; downregulation of actin filament polymerization; negative regulation of actin polymerization
Parent terms: is a regulation of actin filament polymerization; is a negative regulation of protein polymerization; is a negative regulation of cytoskeleton organization; is a negative regulation of supramolecular fiber organization
Regulates: negatively regulates actin filament polymerization
Child terms with annotated genes: actin filament capping (26)
